# ZNF276 (zinc finger protein 276)

Organism: Homo sapiens
Source: ChEA3 tissue library, liver
Content: genes co-expressed with the factor in samples of this tissue

Co-expressed genes (300):
KLHDC4, ARHGEF1, TUBGCP6, TYK2, NXF1, TAF1C, TSPOAP1, ATG16L2, PILRB, CLASRP, GRK2, ATG4B, ENGASE, TCF25, SUGP2, SPG7, FAM193B, GGA1, WASH2P, RHOT2, CYTH1, ANKS3, ZNF76, AKAP8L, AHSA2P,
NEIL1, LUC7L, FHIP2B, AFG3L1P, DIP2A, RNF166, NPEPL1, ZBTB48, YJU2B, SH2B1, CXXC1, SNRNP70, CDK10, PLA2G4B, GAK, TMEM259, IFFO1, ZAP70, LRCH4, WASH6P, TMC8, PRR14, MAPK8IP3, INPP5E, NPIPA1,
AC093838.4, MAU2, RASAL3, CORO7, ABHD17A, ARHGAP45, SRRM2, AKAP17A, SAFB2, KAT2A, HDAC10, MYO1F, MAN2C1, FCSK, PLEKHM1P1, CDK5RAP3, DEF6, TAFAZZIN, NFATC2IP, DENND4B, CENPT, JMJD7-PLA2G4B, CCDC88B, MYO1G, TEPSIN,
ANKZF1, PRKD2, CDK11A, CARMIL2, AKAP8, EME2, RECQL5, GRIPAP1, DDX51, RP11-231C14.4, STK10, TBC1D10C, ZNF266, ZNF335, TSC2, CORO1A, PTOV1, NSUN5P1, SRRT, PIK3R5, REXO1, S1PR4, CAPN10, TTLL3, ITGB2,
GIGYF1, NPIPB3, SIPA1, PTK2B, GOLGA8B, FAM229A, EXD3, EML3, PARVG, ZNF767P, VPS9D1, USP20, FGD3, PDZD4, CLK2, SF1, ULK3, PIDD1, SEC31B, FGR, TCIRG1, ACAP1, ITGAL, WASH3P, RP11-274B21.3,
SKIC2, ARHGAP27, TELO2, SNAI3, LZTR1, PLCB2, RP11-206L10.2, PTPN6, LINGO3, PPP1R12C, CSNK1D, MATCAP1, GBA2, SRSF5, TRBJ2-5, MUM1, WDR59, HEXD, STAT6, CST7, CHKB-CPT1B, RFX1, EFHD2, ARHGAP4, STX4,
E4F1, RBM6, SAFB, ARHGAP30, CPT1B, CRIPAK, SFSWAP, AP1G2, RUNX3, DMAP1, TMEM94, WDR27, CRAMP1, PTPRCAP, MZF1, PSTPIP1, LMBR1L, DCAF15, SPOUT1, SIN3B, INPP4A, IL10RA, TSEN54, CD53, NLRC3,
TRPM2, RASSF5, INPP5D, IL18RAP, NPIPB5, CYTH4, STAT4, HSH2D, KAT8, GFI1, ANO8, TOP3B, SH2D1B, CDAN1, PIK3CD, S1PR5, VPS16, LTB4R, RTEL1-TNFRSF6B, P2RY11, CXorf65, CYTIP, SEPTIN1, CCNL2, NKG7,
CD247, NCR3, LAX1, PER1, EDC4, SH2D3C, WASH7P, DGKZ, THEMIS2, NISCH, LBHD1, MAP3K3, FO538757.1, CIRBP, KLRD1, LENG8, TBX21, MRNIP, PPP2R3B, D2HGDH, SAP25, MATK, ACADVL, TBC1D17, ZNF513,
OTUD5, IL12RB1, FCRL6, NLRC5, LAT2, MAP4K1, PPIL2, FRS3, ZFYVE27, IRF1, PRF1, MTHFSD, GZMM, PTPRC, ZMIZ2, ITK, GZMA, TNFRSF1B, STK11IP, CAPN15, GMIP, ARHGAP33, RIN3, RASSF1, ZNF692,
DDX5, BICRA, CTBP1, RSRP1, SASH3, MYO15B, AGER, LY6G5B, SPSB3, KLRK1, RAC2, ZFP36L2, TBCD, GTF2IP20, FCMR, SUN2, CLK1, TLE5, ANKRD23, INPP5K, ZACN, LIMD2, ARID5A, GRK6, TRBJ1-5,
KIR3DL2, PNKP, AGAP6, VAV1, CROCC, STRADA, EGFL8, TRGC1, YPEL3, TRBJ2-7, ZXDC, PRR22, PCED1A, TMIGD2, KRI1, GPR25, SH2D2A, LCK, PLA2G6, PRMT7, ZNF862, KLRF1, RP11-274B21.4, POLG, TRAF3IP3
